# autosomal dominant intellectual developmental disorder 77

Organism: Mus musculus
Source: Alliance of Genome Resources disease annotations
Evidence codes: IEA electronic annotation

An autosomal dominant intellectual developmental disorder that is characterized by global developmental delay that leads to mild to moderate intellectual disability and that has material basis in heterozygous mutation in the LRRC7 gene on chromosome 1q31.1.

Associated genes (1):
- Lrrc7 (leucine rich repeat containing 7): implicated via orthology, IEA based on LRRC7 (Hsa)

Identifier: DOID:0081469
Synonyms: INTELLECTUAL DEVELOPMENTAL DISORDER, AUTOSOMAL DOMINANT 77
Parent terms: is a autosomal dominant intellectual developmental disorder
